organic anion transport (GO:0015711)
Caenorhabditis elegans, WormEnrichr library GO Biological Process 2018

Set type: genes annotated to a Gene Ontology biological process

Genes (29):
abts-1, abts-4, F21G4.1, F47E1.2, F47E1.4, F53B1.8, K02G10.5, nstp-1, nstp-2, num-1, obr-3, prel-1, prel-3, pst-1, pst-2, sqv-7, strt-10, strt-7, sulp-1, sulp-2, sulp-3, sulp-4, sulp-5, sulp-6, sulp-7,
sulp-8, tat-1, Y32F6B.1, Y70G10A.3
